GO term: negative regulation of secondary metabolite biosynthetic process
Species: Pseudomonas aeruginosa PAO1
Database: Gene Ontology annotations
Description: Any process that stops, prevents or reduces the frequency, rate or extent of secondary metabolite biosynthetic process.
Identifier: GO:1900377
Synonyms: down regulation of secondary metabolite biosynthesis; down regulation of secondary metabolite biosynthetic process; down-regulation of secondary metabolite biosynthesis; down-regulation of secondary metabolite biosynthetic process; downregulation of secondary metabolite biosynthesis; downregulation of secondary metabolite biosynthetic process
Parent terms: is a negative regulation of biosynthetic process; is a regulation of secondary metabolite biosynthetic process
Regulates: negatively regulates secondary metabolite biosynthetic process
Child terms with annotated genes: negative regulation of siderophore biosynthetic process (2)
Aspect: biological process
Evidence codes: IMP mutant phenotype

Genes annotated directly (12):
- mexT (transcriptional regulator MexT): involved in, IMP PMID:21075931
- mvaT (transcriptional regulator MvaT): involved in, IMP PMID:19684136
- oxyR (transcriptional regulator): involved in, IMP PMID:19926657
- PA1242 (hypothetical protein): involved in, IMP PMID:24376018
- PA2491 (oxidoreductase): involved in, IMP PMID:21075931
- PA2523 (two-component response regulator): involved in, IMP PMID:22666466
- PA2667 (hypothetical protein): involved in, IMP PMID:19684136
- prtR (HTH-type transcriptional regulator PrtR): involved in, IMP PMID:8444788
- ptxR (HTH-type transcriptional regulator PtxR): involved in, IMP PMID:16803594
- qscR (quorum-sensing control repressor): involved in, IMP PMID:11226312
- rpoS (RNA polymerase sigma factor RpoS): involved in, IMP PMID:10383954
- rsaL (regulatory protein RsaL): involved in, IMP PMID:18045385

Further genes annotated to more specific terms (2):
fur, fpvR
